GO term: motor neuron axon guidance
Species: Xenopus tropicalis
Database: Gene Ontology annotations
Description: The process in which the migration of an axon growth cone of a motor neuron is directed to a specific target site in response to a combination of attractive and repulsive cues.
Identifier: GO:0008045
Synonyms: motoneuron axon guidance; motor axon guidance; motor axon pathfinding
Parent terms: is a axon guidance
Child terms with annotated genes: branchiomotor neuron axon guidance (1)
Aspect: biological process
Evidence codes: IBA biological aspect of ancestor

Genes annotated directly: involved in, IBA (6):
ark2c, chn1, ntn1, qars1, rac3, sema3a

Further genes annotated to more specific terms (1):
- plxna4 (plexin A4)
